zopiclone
Homo sapiens, DrugCentral

Targets (7):
- GABRG2 (gamma-aminobutyric acid type A receptor subunit gamma2): positive modulator; mechanism of action; pKi 7.176; ion channel
- GABRA5 (gamma-aminobutyric acid type A receptor subunit alpha5): positive modulator; mechanism of action; pKi 7.278; ion channel
- GABRG3 (gamma-aminobutyric acid type A receptor subunit gamma3): positive modulator; mechanism of action; pKi 7.155; ion channel
- GABRA1 (gamma-aminobutyric acid type A receptor subunit alpha1): positive modulator; mechanism of action; pKi 7.176; ion channel
- GABRA3 (gamma-aminobutyric acid type A receptor subunit alpha3): positive modulator; mechanism of action; pKi 6.582; ion channel
- GABRB2 (gamma-aminobutyric acid type A receptor subunit beta2): positive modulator; mechanism of action; pKi 7.176; ion channel
- GABRB3 (gamma-aminobutyric acid type A receptor subunit beta3): positive modulator; mechanism of action; pKi 7.278; ion channel
